KLF6 (KLF transcription factor 6)
Homo sapiens, ChEA3 tissue library, heart

Content: genes co-expressed with the factor in samples of this tissue

Co-expressed genes (300):
PPP2R2A, PLSCR1, RIPK2, PPP2R5E, EIF3J, ATP1B3, PPP3CA, GGNBP2, RAB1A, KCMF1, YWHAB, ARL4A, ZNF706, ELF1, PTPN1, CNIH4, ERP44, SMNDC1, WIPF2, SPTSSA, UFM1, RBM17, CCNY, KDSR, IL18BP,
DIMT1, CLIC2, MAFF, SEC63, SPATS2L, POMP, DYNC1I2, PDGFA, ATG12, SFT2D1, DNAJC2, DEDD, SERP1, ZC3H15, ZCCHC10, SNRNP27, SYF2, UBE2D3, UBL3, STAMBP, RHEB, RAB11A, SNRPB2, CCDC174, PHYKPL,
SS18L2, SAV1, ZCCHC9, ESF1, PWP1, SMAGP, EI24, FBXO11, BLOC1S2, CMTM7, ABI1, FAM3C, RBMS2, TNIP3, PPIG, KLF7, CCDC82, VCF1, FAM43A, TMEM79, RP11-468E2.2, SEM1, CTBP2, TMCO1, SPCS2,
EIF2S2, IER3IP1, HYPK, H3-3B, ALG5, LTO1, TBPL1, CCN1, POLR1F, LYRM4, SREK1IP1, CHMP5, RAD9A, GCC1, STK24, CCDC59, PITPNC1, AIDA, TLE4, DNAJC25, TAF3, TENT4B, MBD4, RGS10, MCL1,
PRICKLE4, EGFL8, RP11-49K24.6, PGRMC2, CCNH, SOX7, GGACT, NCK1, CPNE2, TM2D2, PRPF38B, PHLDA2, KCNMB3, PELI1, GATC, C1D, CENATAC, PYROXD1, NEMF, P2RY11, CTC-479C5.12, HIVEP3, TCP1, OCIAD2, LDLRAD2,
RBM7, TM9SF2, SRP72, RNF39, CD63, CDC73, VTA1, RAB31, ACTR10, PUS3, RPP40, RP11-345J4.5, NFIL3, CAAP1, B3GAT2, CHMP2B, SYCE1L, DMRT1, BBIP1, NSA2, RPL17-C18orf32, ARSG, ISY1, PTBP3, BRF2,
EEF1A1P25, SNRPG, RPLP1, FRG1, RIOX2, SNRPF, TBCA, QPCT, PERP, MTDH, ENY2, CSNK2B, ADTRP, CAMK2N1, ZDHHC18, CAMLG, PTRHD1, C4orf33, AK6, METTL5, ORMDL2, MESD, ARF6, PFDN4, RPL36AL,
POLR3D, FBXO4, TRMT112, NUCB2, DDX27, FBXO45, CWC27, LATS2, UBA52, AC010733.5, DDTL, LSM8, CATSPERH, RPL22L1, RPL35A, KMO, RPS19, EIF2AK1, AP4M1, RPL22, PIGM, RPS27A, ATP6V1C2, JUN, RPS28,
GOLT1B, RNF114, OGFOD1, CD55, ZCRB1, TVP23A, CCDC81, PPIL4, CAPN12, RPL34, PABPC3, CWC25, CNTD1, MCUB, ANO7, CENPW, CALML4, WHAMM, ARL13B, ZBTB7A, SNW1, CCN6, P2RX5-TAX1BP3, TFAP2A, CLEC1B,
ABT1, BCL10, C1orf56, CLDN22, GS1-393G12.13, B3GNT4, GNL1, ITPRIP, ARID4A, TXNDC17, TUBGCP4, BEST1, SSR1, KATNBL1, EMC8, RPS27L, NGDN, FKBP7, GGPS1, OSER1, HSPA6, NUFIP1, RPL38, RBMX2, RAB33B,
UQCC6, ERN2, MMACHC, PET100, SPDYA, SNRPD1, RPL10AP6, AFTPH, GNAQ, SDF2, NFATC1, RPS14, CPNE8, HPGD, LENG9, GTPBP4, IGFLR1, GTF2IRD1P1, FOXP3, TOMM22, GTF2H5, RNASEH1, HINT1, CCDC152, RBMS1,
RP4-583P15.15, CWF19L2, EIF5AL1, PDZD7, NOM1, PNO1, AL928654.7, DEGS2, NACA4P, NOL7, TTC22, POU5F1B, RPS23, NPC2, TARS1, MTATP8P1, PPM1D, MARCHF5, DNAJC8, CLDN10, TAF12, CD83, RPS26, MEAF6, EPSTI1
